Organism: Rattus norvegicus
Source: miEAA, GO Annotations indirect mature

microRNAs (1):
rno-miR-350

microRNA set: protein localization to tricellular tight junction (GO:0061833)
